Organism: Rattus norvegicus
Source: Gene Ontology annotations
Aspect: biological process
Evidence codes: IDA direct assay; IMP mutant phenotype; ISO sequence orthology; ISS sequence or structural similarity

Genes annotated directly (6):
- Gjc2 (gap junction protein, gamma 2): involved in, IMP PMID:28278052
- Lrp2 (LDL receptor related protein 2): involved in, ISS; ISO
- Lyn (LYN proto-oncogene, Src family tyrosine kinase): involved in, IMP PMID:15504915
- Nog (noggin): involved in, IMP PMID:14975730
- Shh (sonic hedgehog signaling molecule): involved in, IDA PMID:12237843
- Tf (transferrin): involved in, IDA PMID:23368675

GO term: positive regulation of oligodendrocyte progenitor proliferation
Any process that activates or increases the rate or extent of oligodendrocyte progenitor proliferation.
Identifier: GO:0070447
Synonyms: positive regulation of oligodendrocyte precursor proliferation
Parent terms: is a positive regulation of gliogenesis; is a regulation of oligodendrocyte progenitor proliferation; is a positive regulation of neural precursor cell proliferation
Regulates: positively regulates oligodendrocyte progenitor proliferation
